WP_16P11_2_DISTAL_DELETION_SYNDROME
Homo sapiens, MSigDB 2026.2.Hs, WikiPathways

16p11 2 distal deletion syndrome

Exact source: WP4950

Members (33):
- ATP2A1 (ATPase sarcoplasmic/endoplasmic reticulum Ca2+ transporting 1)
- ATP2A1-AS1 (ATP2A1 antisense RNA 1)
- ATXN2L (ataxin 2 like)
- C3 (complement C3)
- CD19 (CD19 molecule)
- CD81 (CD81 molecule)
- CD82 (CD82 molecule)
- CR2 (complement C3d receptor 2)
- GRB2 (growth factor receptor bound protein 2)
- IFITM1 (interferon induced transmembrane protein 1)
- IL4 (interleukin 4)
- INSR (insulin receptor)
- JAK2 (Janus kinase 2)
- KDR (kinase insert domain receptor)
- LAT (linker for activation of T cells)
- MIR4721 (microRNA 4721)
- MPL (MPL proto-oncogene, thrombopoietin receptor)
- NFATC2 (nuclear factor of activated T cells 2)
- NFATC2IP (nuclear factor of activated T cells 2 interacting protein)
- PLN (phospholamban)
- PRMT1 (protein arginine methyltransferase 1)
- RAB4A (RAB4A, member RAS oncogene family)
- RAB5A (RAB5A, member RAS oncogene family)
- RABEP2 (rabaptin, RAB GTPase binding effector protein 2)
- RABGEF1 (RAB guanine nucleotide exchange factor 1)
- SDCCAG8 (SHH signaling and ciliogenesis regulator SDCCAG8)
- SH2B1 (SH2B adaptor protein 1)
- SLN (sarcolipin)
- SPNS1 (SPNS lysolipid transporter 1, lysophospholipid)
- TRAF1 (TNF receptor associated factor 1)
- TRAF2 (TNF receptor associated factor 2)
- TUFM (Tu translation elongation factor, mitochondrial)
- VAV2 (vav guanine nucleotide exchange factor 2)
